microRNA set: FAM212B
Species: Homo sapiens
Database: miEAA, miRTarBase mature

microRNAs (53):
- hsa-miR-6778-3p
- hsa-miR-1306-5p
- hsa-miR-661
- hsa-miR-4734
- hsa-miR-6794-3p
- hsa-miR-2276-5p
- hsa-miR-329-3p
- hsa-miR-1304-3p
- hsa-miR-3679-3p
- hsa-miR-4706
- hsa-miR-4449
- hsa-miR-5582-5p
- hsa-miR-744-5p
- hsa-miR-328-3p
- hsa-miR-8485
- hsa-miR-6849-3p
- hsa-miR-1281
- hsa-miR-4999-3p
- hsa-miR-6887-3p
- hsa-miR-1247-3p
- hsa-miR-26b-5p
- hsa-miR-2355-5p
- hsa-miR-766-3p
- hsa-miR-1291
- hsa-miR-6715b-5p
- hsa-miR-4749-5p
- hsa-miR-3925-3p
- hsa-miR-4639-3p
- hsa-miR-362-3p
- hsa-miR-449b-3p
- hsa-miR-148a-3p
- hsa-miR-1825
- hsa-miR-6734-3p
- hsa-miR-3116
- hsa-miR-596
- hsa-miR-8064
- hsa-miR-4267
- hsa-miR-6851-3p
- hsa-miR-6890-3p
- hsa-miR-4643
- hsa-miR-6807-5p
- hsa-miR-1470
- hsa-miR-4269
- hsa-miR-6775-3p
- hsa-miR-519d-5p
- hsa-miR-5690
- hsa-miR-3939
- hsa-miR-6886-3p
- hsa-miR-152-3p
- hsa-miR-193b-3p
- hsa-miR-148b-3p
- hsa-miR-6504-3p
- hsa-miR-4772-3p
